microRNA set: negative regulation of motor neuron apoptotic process (GO:2000672)
Species: Mus musculus
Database: miEAA, GO Annotations indirect mature

microRNAs (45):
mmu-miR-105 mmu-miR-1187 mmu-miR-124-3p mmu-miR-130a-3p mmu-miR-130b-3p mmu-miR-133a-3p mmu-miR-136-5p mmu-miR-148a-3p mmu-miR-150-5p mmu-miR-155-5p mmu-miR-15a-5p mmu-miR-16-5p mmu-miR-181a-5p mmu-miR-1904 mmu-miR-195a-5p mmu-miR-19a-3p mmu-miR-19b-3p mmu-miR-204-5p mmu-miR-210-3p mmu-miR-22-3p mmu-miR-26a-5p mmu-miR-291b-3p mmu-miR-301a-3p mmu-miR-301b-3p mmu-miR-3098-3p
mmu-miR-31-5p mmu-miR-3105-3p mmu-miR-340-5p mmu-miR-34a-5p mmu-miR-429-3p mmu-miR-449a-5p mmu-miR-466a-5p mmu-miR-466d-5p mmu-miR-466e-5p mmu-miR-466i-5p mmu-miR-466k mmu-miR-466l-5p mmu-miR-466p-5p mmu-miR-494-3p mmu-miR-497a-5p mmu-miR-503-5p mmu-miR-5127 mmu-miR-721 mmu-miR-758-3p mmu-miR-92a-3p
